# acetylcholine

Organism: Rattus norvegicus
Source: DrugCentral

Targets (11):
- Chrm1 (cholinergic receptor, muscarinic 1): pIC50 7.92; gpcr
- Chrm2 (cholinergic receptor, muscarinic 2): pIC50 7.92; gpcr
- Chrm3 (cholinergic receptor, muscarinic 3): pIC50 7.92; gpcr
- Chrm4 (cholinergic receptor, muscarinic 4): pIC50 7.92; gpcr
- Chrm5 (cholinergic receptor, muscarinic 5): pIC50 7.92; gpcr
- Chrna2 (cholinergic receptor nicotinic alpha 2 subunit): pKi 7.96; ion channel
- Chrna3 (cholinergic receptor nicotinic alpha 3 subunit): pKi 7.39; ion channel
- Chrna4 (cholinergic receptor nicotinic alpha 4 subunit): pKi 8.12; ion channel
- Chrna7 (cholinergic receptor nicotinic alpha 7 subunit): pKi 5.45; ion channel
- Chrnb2 (cholinergic receptor nicotinic beta 2 subunit): pKi 7.96; ion channel
- Chrnb4 (cholinergic receptor nicotinic beta 4 subunit): pKi 6.21; ion channel
